Organism: Mus musculus
Source: miEAA, GO Annotations indirect mature

microRNAs (91):
mmu-let-7e-5p mmu-miR-10a-5p mmu-miR-10b-5p mmu-miR-1187 mmu-miR-1192 mmu-miR-1195 mmu-miR-1198-5p mmu-miR-1199-5p mmu-miR-124-3p mmu-miR-1264-3p mmu-miR-129-1-3p mmu-miR-129-2-3p mmu-miR-129-5p mmu-miR-135a-5p mmu-miR-135b-5p mmu-miR-136-5p mmu-miR-146a-5p mmu-miR-146b-5p mmu-miR-149-5p mmu-miR-15a-5p mmu-miR-181a-5p mmu-miR-1892 mmu-miR-1898 mmu-miR-190a-5p mmu-miR-1927
mmu-miR-1941-5p mmu-miR-1946a mmu-miR-203-3p mmu-miR-21a-3p mmu-miR-21a-5p mmu-miR-223-3p mmu-miR-24-3p mmu-miR-26a-5p mmu-miR-290a-5p mmu-miR-292a-5p mmu-miR-297a-5p mmu-miR-298-5p mmu-miR-3062-5p mmu-miR-3064-5p mmu-miR-3065-5p mmu-miR-3074-5p mmu-miR-3082-5p mmu-miR-3085-3p mmu-miR-3089-5p mmu-miR-3097-3p mmu-miR-3102-5p mmu-miR-3104-3p mmu-miR-320-3p mmu-miR-323-5p mmu-miR-335-3p
mmu-miR-339-5p mmu-miR-3470a mmu-miR-3473c mmu-miR-3473d mmu-miR-34b-5p mmu-miR-362-5p mmu-miR-363-5p mmu-miR-421-3p mmu-miR-425-5p mmu-miR-431-5p mmu-miR-450b-3p mmu-miR-466a-5p mmu-miR-466d-5p mmu-miR-466e-5p mmu-miR-466i-5p mmu-miR-466k mmu-miR-466l-5p mmu-miR-466p-5p mmu-miR-495-3p mmu-miR-505-3p mmu-miR-509-5p mmu-miR-511-3p mmu-miR-5135 mmu-miR-541-5p mmu-miR-668-3p
mmu-miR-669e-5p mmu-miR-674-5p mmu-miR-691 mmu-miR-694 mmu-miR-706 mmu-miR-709 mmu-miR-713 mmu-miR-717 mmu-miR-758-3p mmu-miR-759 mmu-miR-7a-1-3p mmu-miR-7a-2-3p mmu-miR-7b-5p mmu-miR-804 mmu-miR-876-5p mmu-miR-9-5p

microRNA set: oxidoreductase activity (GO:0016491)
